Organism: Homo sapiens
Source: Enrichr library lncHUB lncRNA Co-Expression
Set type: genes whose expression correlates most with the named gene across public RNA-seq samples
Resource: https://amp.pharm.mssm.edu/lnchub/

Genes (100):
- LCOR (ligand dependent nuclear receptor corepressor)
- BRWD1 (bromodomain and WD repeat domain containing 1)
- ARID2 (AT-rich interaction domain 2)
- SPDYE5 (speedy/RINGO cell cycle regulator family member E5)
- ALMS1 (ALMS1 centrosome and basal body associated protein)
- MAK (male germ cell associated kinase)
- MAP3K2 (mitogen-activated protein kinase kinase kinase 2)
- ZNF518A (zinc finger protein 518A)
- TYW5 (tRNA-yW synthesizing protein 5)
- VPS13C (vacuolar protein sorting 13 homolog C)
- ATAD2B (ATPase family AAA domain containing 2B)
- GPR18 (G protein-coupled receptor 18)
- KMT2C (lysine methyltransferase 2C)
- ZNF451 (zinc finger protein 451)
- ADAM20 (ADAM metallopeptidase domain 20)
- HAPSTR1 (HUWE1 associated protein modifying stress responses)
- POU5F2 (POU domain class 5, transcription factor 2)
- ANKRD36 (ankyrin repeat domain 36)
- ZBTB37 (zinc finger and BTB domain containing 37)
- WDR74 (WD repeat domain 74)
- MBD5 (methyl-CpG binding domain protein 5)
- SPDYE2B (speedy/RINGO cell cycle regulator family member E2B)
- BAZ2B (bromodomain adjacent to zinc finger domain 2B)
- RBM15 (RNA binding motif protein 15)
- FSIP2 (fibrous sheath interacting protein 2)
- ZNF852 (zinc finger protein 852)
- ANKAR (ankyrin and armadillo repeat containing)
- TAS2R43 (taste 2 receptor member 43)
- UBN2 (ubinuclein 2)
- SPATA31G1 (SPATA31 subfamily G member 1)
- GPR52 (G protein-coupled receptor 52)
- SPDYE1 (speedy/RINGO cell cycle regulator family member E1)
- NKTR (natural killer cell triggering receptor)
- TAS2R50 (taste 2 receptor member 50)
- ZNF782 (zinc finger protein 782)
- C11orf65 (chromosome 11 open reading frame 65)
- N4BP2L2 (NEDD4 binding protein 2 like 2)
- PUS7L (pseudouridine synthase 7 like)
- USF3 (upstream transcription factor family member 3)
- RC3H1 (ring finger and CCCH-type domains 1)
- TAS2R46 (taste 2 receptor member 46)
- TAS2R30 (taste 2 receptor member 30)
- ANKRD36B (ankyrin repeat domain 36B)
- BDP1 (BDP1 general transcription factor IIIB subunit)
- WDPCP (WD repeat containing planar cell polarity effector)
- EBLN2 (endogenous Bornavirus like nucleoprotein 2)
- SPDYE2 (speedy/RINGO cell cycle regulator family member E2)
- GDAP2 (ganglioside induced differentiation associated protein 2)
- SMG1 (SMG1 nonsense mediated mRNA decay associated PI3K related kinase)
- ANKRD61 (ankyrin repeat domain 61)
- SLC60A2 (solute carrier family 60 member 2)
- OCLM
- MYSM1 (Myb like, SWIRM and MPN domains 1)
- MGA (MAX dimerization protein MGA)
- KCNRG (potassium channel regulator)
- HMBOX1 (homeobox containing 1)
- PRSS48 (serine protease 48)
- BLTP1 (bridge-like lipid transfer protein family member 1)
- TAS2R31 (taste 2 receptor member 31)
- VPS13B (vacuolar protein sorting 13 homolog B)
- CCDC7 (coiled-coil domain containing 7)
- SPDYE16 (speedy/RINGO cell cycle regulator family member E16)
- TAS2R19 (taste 2 receptor member 19)
- ARL13A (ARF like GTPase 13A)
- TAS2R13 (taste 2 receptor member 13)
- INO80D (INO80 complex subunit D)
- TET2 (tet methylcytosine dioxygenase 2)
- ZBED6 (zinc finger BED-type containing 6)
- SHPRH (SNF2 histone linker PHD RING helicase)
- ZNF124 (zinc finger protein 124)
- AGO3 (argonaute RISC catalytic component 3)
- TAS2R4 (taste 2 receptor member 4)
- PBOV1 (prostate and breast cancer overexpressed 1)
- PHC3 (polyhomeotic homolog 3)
- TAS2R3 (taste 2 receptor member 3)
- ZNF81 (zinc finger protein 81)
- TMPPE (transmembrane protein with metallophosphoesterase domain)
- NOTCH2NLA (notch 2 N-terminal like A)
- TAS2R20 (taste 2 receptor member 20)
- USP45 (ubiquitin specific peptidase 45)
- DGKH (diacylglycerol kinase eta)
- ZNF808 (zinc finger protein 808)
- OR2D2 (olfactory receptor family 2 subfamily D member 2)
- TNRC6B (trinucleotide repeat containing adaptor 6B)
- OR1L6 (olfactory receptor family 1 subfamily L member 6)
- NFAT5 (nuclear factor of activated T cells 5)
- ARID1B (AT-rich interaction domain 1B)
- NEBL (nebulette)
- HELZ (helicase with zinc finger)
- ZNF717 (zinc finger protein 717)
- ZNF891 (zinc finger protein 891)
- RBM12B (RNA binding motif protein 12B)
- BTBD18 (BTB domain containing 18)
- ZNF805 (zinc finger protein 805)
- ZNF460 (zinc finger protein 460)
- GCNT7 (glucosaminyl (N-acetyl) transferase family member 7)
- BIRC6 (baculoviral IAP repeat containing 6)
- GPR82 (G protein-coupled receptor 82)
- SPDYE6 (speedy/RINGO cell cycle regulator family member E6)
- CLDN20 (claudin 20)

Gene set: DTD1-AS1
